Organism: Homo sapiens
Source: DisGeNET, curated associations
Class: Disease or Syndrome

Associated genes (34):
- ADORA1 (adenosine A1 receptor): score 0.30; CTD; 1 papers
- ALOX5 (arachidonate 5-lipoxygenase): score 0.30; CTD; 1 papers
- ATF3 (activating transcription factor 3): score 0.30; CTD; 1 papers
- C3 (complement C3): score 0.30; CTD; 1 papers
- SERPINH1 (serpin family H member 1): score 0.30; CTD; 1 papers
- EDN1 (endothelin 1): score 0.30; CTD; 1 papers
- FOS (Fos proto-oncogene, AP-1 transcription factor subunit): score 0.30; CTD; 1 papers
- GABRA6 (gamma-aminobutyric acid type A receptor subunit alpha6): score 0.30; CTD; 1 papers
- CXCL2 (C-X-C motif chemokine ligand 2): score 0.30; CTD; 1 papers
- HSPD1 (heat shock protein family D (Hsp60) member 1): score 0.30; CTD; 1 papers
- ICAM1 (intercellular adhesion molecule 1): score 0.30; CTD; 1 papers
- IGF1 (insulin like growth factor 1): score 0.30; CTD; 1 papers
- IL1B (interleukin 1 beta): score 0.30; CTD; 1 papers
- IL6 (interleukin 6): score 0.30; CTD; 3 papers
- IL6ST (interleukin 6 cytokine family signal transducer): score 0.30; CTD; 1 papers
- CXCR2 (C-X-C motif chemokine receptor 2): score 0.30; CTD; 1 papers
- IL11 (interleukin 11): score 0.30; CTD; 1 papers
- JUNB (JunB proto-oncogene, AP-1 transcription factor subunit): score 0.30; CTD; 1 papers
- MMP9 (matrix metallopeptidase 9): score 0.30; CTD; 1 papers
- NGF (nerve growth factor): score 0.30; CTD; 1 papers
- PLAT (plasminogen activator, tissue type): score 0.30; CTD; 4 papers
- PLAU (plasminogen activator, urokinase): score 0.30; CTD; 3 papers
- PLD1 (phospholipase D1): score 0.30; CTD; 1 papers
- S100A5 (S100 calcium binding protein A5): score 0.30; CTD; 1 papers
- CCL2 (C-C motif chemokine ligand 2): score 0.30; CTD; 3 papers
- CCL7 (C-C motif chemokine ligand 7): score 0.30; CTD; 1 papers
- SOD2 (superoxide dismutase 2): score 0.30; CTD; 1 papers
- STAT3 (signal transducer and activator of transcription 3): score 0.30; CTD; 1 papers
- TNFAIP6 (TNF alpha induced protein 6): score 0.30; CTD; 1 papers
- XDH (xanthine dehydrogenase): score 0.30; CTD; 1 papers
- FGF21 (fibroblast growth factor 21): score 0.30; CTD; 1 papers
- IL22 (interleukin 22): score 0.30; CTD; 1 papers
- SMOX (spermine oxidase): score 0.30; CTD; 1 papers
- SPHK2 (sphingosine kinase 2): score 0.30; CTD; 1 papers

Disease: Middle Cerebral Artery Embolus
UMLS: C0751845
